# myoblast fusion

Organism: Drosophila melanogaster
Source: Gene Ontology annotations
Aspect: biological process
Evidence codes: IBA biological aspect of ancestor; IEA electronic annotation; IGI genetic interaction; IMP mutant phenotype; TAS traceable author statement

A process in which non-proliferating myoblasts fuse to existing fibers or to myotubes to form new fibers. A myoblast is a mononucleate cell type that, by fusion with other myoblasts, gives rise to the myotubes that eventually develop into skeletal muscle fibers.

Genes annotated directly (32):
- Arf6 (ADP ribosylation factor 6): involved in, IMP PMID:14505574
- lbe (ladybird early): involved in, IGI with lbl PMID:18056427
- mbc (myoblast city): involved in, IMP PMID:15955848; IMP PMID:16482229; IMP PMID:17030600; IMP PMID:18003739; 4 more
- Crk (Crk oncogene): involved in, TAS PMID:12111720
- sns (sticks and stones): involved in, IMP PMID:10859168; IMP PMID:15955848; IMP PMID:18003739; IMP PMID:19270174
- dock (dreadlocks): involved in, IGI with sns PMID:22992459; IGI with kirre PMID:22992459; IGI with hbs PMID:22992459
- Mef2 (Myocyte enhancer factor 2): involved in, IMP PMID:15955848; IMP PMID:22008792; IMP PMID:25797154
- rols (rolling pebbles): involved in, IMP PMID:11709189; IMP PMID:11709190; IMP PMID:11748142; IMP PMID:15955848; 1 more
- Arp3 (Actin-related protein 3): involved in, IMP PMID:18003739; IGI with WASp PMID:18388318; IMP PMID:18388318
- Pak3 (Pak3): involved in, IMP PMID:23007650
- sls (sallimus): involved in, IMP PMID:10934048
- Mp20 (Muscle protein 20): involved in, IMP PMID:18056427
- kirre (kin of irre): involved in, IMP PMID:10943839; IMP PMID:15955848; IMP PMID:20186342; IMP PMID:25684354
- WASp (WASp): involved in, IMP PMID:17306790; IMP PMID:17419994; IGI with Arp3 PMID:18388318; IMP PMID:21098115; 1 more
- rost (rolling stone): involved in, IMP PMID:7671823
- hbs (hibris): involved in, IGI with sns PMID:19270174
- rst (roughest): involved in, TAS PMID:12111720
- sing (singles bar): involved in, IMP PMID:17537424; IMP PMID:25797154
- lmd (lame duck): involved in, IMP PMID:15955848; IMP PMID:19270174
- siz (schizo): involved in, IMP PMID:14505574; IMP PMID:18003739; IMP PMID:20186342; IMP PMID:22595515
- SCAR (SCAR): involved in, IMP PMID:18003739; IGI with WASp PMID:18388318; IGI with Vrp1 PMID:18388318; IMP PMID:18388318; 1 more
- Rac1 (Rac1): involved in, IMP PMID:16125691; IEA
- Hem (HEM-protein): involved in, IMP PMID:15342475; IMP PMID:18003739
- mib2 (mind bomb 2): involved in, IMP PMID:16482229; IMP PMID:18216171
- Ced-12 (Ced-12): involved in, IMP PMID:18163987; IMP PMID:25684354
- CalpA (Calpain-A): involved in, IMP PMID:26138338
- Six4 (Six4): involved in, IMP PMID:11470409
- Rac2 (Rac2): involved in, TAS PMID:12111720; IEA
- blow (blown fuse): involved in, TAS PMID:11486054; IMP PMID:15342475; IMP PMID:15955848; IMP PMID:16482229; 3 more
- Vav (Vav guanine nucleotide exchange factor): involved in, IMP PMID:15950967
- Vrp1 (Verprolin 1): involved in, IMP PMID:16482229; IMP PMID:17419994; IMP PMID:17419995; IMP PMID:18388318
- Whamy (WHAMM and JMY related): involved in, IGI with WASp PMID:26675239

Identifier: GO:0007520
Parent terms: is a syncytium formation by cell-cell fusion; part of myotube differentiation
